# MP_INCREASED_AMACRINE_CELL_NUMBER

Organism: Mus musculus
Source: MSigDB 2026.2.Mm, Mammalian Phenotype Ontology

increase in the number of one of the three types of interneurons found in the inner nuclear layer of the mature retina

Members (6):
Atoh7, Barhl2, Cdkn1b, Dscaml1, Epor, Pou4f2

Exact source: MP:0008105
